Organism: Mus musculus
Source: MSigDB 2026.2.Mm, GO molecular function

Members (15):
- Rpl5 (ribosomal protein L5)
- Rpl37 (ribosomal protein L37)
- Rps15 (ribosomal protein S15)
- Cdkn2a (cyclin dependent kinase inhibitor 2A)
- Rpl23 (ribosomal protein L23)
- Fbxo5 (F-box protein 5)
- Rps7 (ribosomal protein S7)
- Rpl11 (ribosomal protein L11)
- Rps20 (ribosomal protein S20)
- Fbxo43 (F-box protein 43)
- Bag5 (BCL2-associated athanogene 5)
- Cdkn2b (cyclin dependent kinase inhibitor 2B)
- Limk1 (LIM domain kinase 1)
- Htra2 (HtrA serine peptidase 2)
- Cd83 (CD83 antigen)

Gene list: GOMF_UBIQUITIN_LIGASE_INHIBITOR_ACTIVITY
ubiquitin ligase inhibitor activity
Exact source: GO:1990948
